Organism: Homo sapiens
Source: Enrichr library Rummagene transcription factors
Set type: gene sets mined from supplementary tables of open-access papers
Resource: https://rummagene.com/

Genes (214):
AFF4, AHR, ALX4, ARID1B, ARID2, ASCL4, ATF3, ATF4, ATF7, BACH1, BARHL2, BATF2, BAZ2A, BMAL2, BNC1, CDC5L, CEBPG, CREB3L4, CSRNP2, CTCF, DBX1, DLX3, DLX4, DNAJC2, DUXB,
E2F2, E2F3, E2F5, E2F6, EGR1, ELF1, ELF4, ELK1, ERF, ETV3, ETV3L, FIZ1, FOSL2, FOXA3, FOXC1, FOXD4, FOXD4L1, FOXD4L3, FOXD4L4, FOXD4L5, FOXD4L6, FOXI3, FOXJ3, FOXR1, GATA5,
GFI1, GLI1, GMEB2, GSC, GTF2I, HAND1, HAND2, HBP1, HDX, HES2, HEY2, HHEX, HINFP, HIVEP1, HIVEP3, HLF, HMGB3, HMGXB4, HNF1A, HOXA3, HOXA7, HOXB3, HOXB8, HOXB9, HOXC11,
HOXD3, IKZF1, IRF9, IRX5, KLF14, KLF17, KMT2C, L3MBTL1, L3MBTL4, LCOR, LHX4, LHX8, LIN28A, MBD3, MEF2A, MGA, MIER3, MLXIP, MNT, MSX1, MSX2, MYSM1, NANOG, NANOGP1, NANOGP8,
NCOA1, NEUROD2, NEUROG1, NFIC, NKX2-1, NKX2-3, NKX2-8, NR2E1, NR2F2, NR4A2, NR5A1, NR5A2, PAX9, PIAS3, PKNOX2, PPARG, PRDM7, PRDM8, PRDM9, PROX1, PRRX1, RCOR1, RFX7, RFX8, RHOXF1,
RORC, SATB2, SCX, SHOX2, SIX3, SMAD9, SMARCA1, SOX13, SOX3, SP140, SP140L, SP6, SSRP1, STAT4, STAT5A, SUB1, TBX10, TBX20, TBX4, TCF12, TCF21, TCF24, TCFL5, TEAD2, TFDP1,
TFDP3, TFE3, TFEB, TGIF2, THAP3, THRA, TLX1, TRPS1, TSC22D2, TUB, TULP1, TWIST1, UBP1, UBTF, UNCX, YBX1, ZBTB1, ZBTB14, ZBTB24, ZBTB26, ZBTB37, ZBTB42, ZBTB7A, ZEB2, ZFHX4,
ZFP36L1, ZFP36L2, ZFP37, ZFP41, ZFP57, ZFP69, ZHX2, ZHX3, ZKSCAN1, ZKSCAN2, ZNF107, ZNF121, ZNF174, ZNF208, ZNF217, ZNF219, ZNF277, ZNF292, ZNF3, ZNF319, ZNF334, ZNF367, ZNF410, ZNF426, ZNF532,
ZNF583, ZNF639, ZNF644, ZNF653, ZNF655, ZNF667, ZNF691, ZNF729, ZNF878, ZNF880, ZNF91, ZNF99, ZSCAN12, ZSCAN18

Set: PMC8948606-7488708.f2.docx-6-HSFX1 HSFX1
Study: PMC8948606
